Disease: Charcot-Marie-Tooth disease dominant intermediate C
Species: Danio rerio
Database: Alliance of Genome Resources disease annotations
Description: A Charcot-Marie-Tooth disease intermediate type that has material basis in heterozygous mutation in the YARS gene on chromosome 1p35.
Identifier: DOID:0110199
Synonyms: autosomal dominant intermediate Charcot-Marie-Tooth disease type C; Charcot-Marie-Tooth neuropathy, dominant intermediate C; CMTDIC; DI-CMTC
Parent terms: is a Charcot-Marie-Tooth disease intermediate type; is a autosomal dominant disease
Evidence codes: IEA electronic annotation

Associated genes (1):
- yars1 (tyrosyl-tRNA synthetase 1): implicated via orthology, IEA based on YARS1 (Hsa), Yars1 (Mmu)
